# glutathione transferase activity

Organism: Xenopus tropicalis
Source: Gene Ontology annotations
Aspect: molecular function
Evidence codes: IBA biological aspect of ancestor; IEA electronic annotation

Catalysis of the reaction: RX + glutathione = an S-substituted glutathione + a halide anion + H+.

Genes annotated directly (3):
- ptges (prostaglandin E synthase): enables, IEA
- gstp1 (glutathione S-transferase pi 1): enables, IEA
- LOC100498331 (glutathione S-transferase omega-1): enables, IEA

Genes annotated directly: enables, IEA; IBA (15):
hpgds LOC100496158 gstt1 ltc4s.2 gsto2 mgst1 LOC100490385 gsto1 LOC101730710 lancl1 gstz1 gsta4 gstt1l.2 gstk1 gstm1

Genes annotated directly: enables, IBA (8):
alox5ap, LOC100127860, LOC496693, ltc4s, mgst2, mgst3, tlr12, XB5796436

Identifier: GO:0004364
Synonyms: glutathione conjugation reaction
Parent terms: is a transferase activity, transferring alkyl or aryl (other than methyl) groups
